# NADPH-iron-sulfur [2Fe-2S] protein oxidoreductase activity

Organism: Xenopus laevis
Source: Gene Ontology annotations
Aspect: molecular function
Evidence codes: IEA electronic annotation; ISS sequence or structural similarity

Catalysis of the reaction: 2 oxidized [2Fe-2S]-[protein] + NADPH = 2 reduced [2Fe-2S]-[protein] + NADP+ + H+.

Genes annotated directly (1):
- ndor1.L (NADPH dependent diflavin oxidoreductase 1 L homeolog): enables, IEA; ISS

Identifier: GO:0160246
Parent terms: is a oxidoreductase activity, acting on iron-sulfur proteins as donors, NAD or NADP as acceptor
